Organism: Homo sapiens
Source: Harmonizome dataset HPO Gene-Disease Associations
Set type: phenotype
Association: gene-phenotype associations by mapping disease genes to disease phenotypes
Measurement: association by data aggregation

Genes (8):
- CASR (calcium sensing receptor)
- CLCNKB (chloride voltage-gated channel Kb)
- CYP11B2 (cytochrome P450 family 11 subfamily B member 2)
- KCNJ1 (potassium inwardly rectifying channel subfamily J member 1)
- KCNJ10 (potassium inwardly rectifying channel subfamily J member 10)
- NR3C2 (nuclear receptor subfamily 3 group C member 2)
- SLC12A1 (solute carrier family 12 member 1)
- SLC12A3 (solute carrier family 12 member 3)

Gene set: increased circulating renin level
An increased level of renin (PRO:000013883) in the blood. (Human Phenotype Ontology, HP_0000848)
Link: http://compbio.charite.de/hpoweb/showterm?id=HP:0000848
